Set: Microangiopathic hemolytic anemia
Species: Homo sapiens
Database: Enrichr library DisGeNET
Set type: genes associated with a disease
Resource: https://www.disgenet.org

Genes (14):
ADAMTS13, CFH, EIF2AK1, EPO, G6PD, GCLC, GPI, GSR, HMOX1, IFNA2, ITPA, SLC4A1, SPTB, TPI1
